regulation of lymphocyte proliferation
Homo sapiens, Harmonizome dataset GO Biological Process Annotations 2023

Any process that modulates the frequency, rate or extent of lymphocyte proliferation. (Gene Ontology, GO_0050670)

Link: http://amigo.geneontology.org/amigo/term/GO_0050670
Set type: biological process
Association: gene-biological process associations from curated gene annotations
Measurement: association by literature curation

Genes (19):
- MZB1 (marginal zone B and B1 cell specific protein)
- LEP (leptin)
- IL12B (interleukin 12B)
- ZNF335 (zinc finger protein 335)
- CD22 (CD22 molecule)
- IKZF3 (IKAROS family zinc finger 3)
- TNFSF9 (TNF superfamily member 9)
- FGF10 (fibroblast growth factor 10)
- TNFRSF1B (TNF receptor superfamily member 1B)
- SOX11 (SRY-box transcription factor 11)
- LGALS3 (galectin 3)
- CD209 (CD209 molecule)
- MYDGF (myeloid derived growth factor)
- LST1 (leukocyte specific transcript 1)
- IL12A (interleukin 12A)
- PTPN22 (protein tyrosine phosphatase non-receptor type 22)
- TNFSF18 (TNF superfamily member 18)
- TNFSF8 (TNF superfamily member 8)
- AHR (aryl hydrocarbon receptor)
